WIZ (WIZ zinc finger)
Homo sapiens, ChEA3 tissue library, colon

Content: genes co-expressed with the factor in samples of this tissue

Co-expressed genes (300):
MLLT1 BAG6 PRRC2A ZDHHC8 GDI1 ATXN2L SETD1A STRN4 FAM219A TNPO2 TUBB HCFC1 GIT1 MTSS2 NT5DC2 PRKACA CSNK1E ATN1 TTYH3 SH3GL1 CARM1 FZR1 ARHGDIA STK25 DLG4
SMARCA4 PRR12 CIC TBC1D10B ERF UBA1 CNOT3 KMT2B RAI1 AP2A1 SF1 TBC1D25 PIP5K1C SOX12 GSK3A PTBP1 PHC1P1 KHSRP ADAMTS7 SMARCD1 TCF3 ANKRD52 MAP4 ANKRD13B ARHGAP33
DVL3 PCBP4 ACTR1A MAPK11 TMEM132A PLEKHM2 GYS1 POM121 NACC1 PCNX3 FBXL19 ATP13A1 PRRC2B CPSF1 PTDSS2 INPPL1 ZC3H7B RAB11FIP3 SKI PHC1 GRINA CDK16 AKT1 GNA12 BTBD2
ZC3H18 NLGN2 ZNF384 HNRNPA0 RTL8C ZNF618 PTMS ELAVL1 SIN3B RELA CTDNEP1 GANAB NACAD ZNF512B INTS1 FUS ANAPC2 SYMPK DXO TMEM240 SCYL1 FBRSL1 ZBTB12 AP3D1 PTOV1
FBXO10 FLII SLC39A13 SAMD4B FARSA PCBP1 AHDC1 AGAP3 POM121C GNB1 NRM CDC25B CIZ1 RBM10 FAAP100 SRM HSF1 ENTREP3 SF3A1 ZNF598 CD276 PHC2 BCKDK SMARCB1 U2AF2
PPP5C REXO1 MARK4 MGAT5B EHMT2 MAP3K10 SELENON PRKCSH PLCG1 PHF2 ASPNAT PRR14 PIEZO1 LL0XNC01-240C2.1 HOMER3 INPP5E FJX1 MOGS CRTC1 MAML1 MBD3 TAF6 LDB1 NPRL3 TEAD2
ZYX NELFB DUSP7 MAP2K7 BAP1 MLF2 VAT1 GAS2L1 SUFU PALM RAB35 SSBP4 KIF3C SPINDOC ILF3 LLGL1 GNB2 CYB5R3 HNRNPUL1 KHDRBS1 FOXP4 TMEFF1 UPF1 SCRIB ZMYM3
MEGF8 C11orf68 DAG1 NES PPP6R1 CHST14 MTA1 CERS1 POFUT2 ANO8 BRD4 BCORL1 BOK RANGAP1 UBE2R2 DPYSL4 HS6ST1 NR2F1 CELSR2 DAZAP1 IPO13 SART1 ZNF48 CSNK1G2 HDAC7
TRAF7 RAB11FIP5 UBQLN2 GLIS2 DBNDD1 TRIM28 PHF8 APBA2 ATXN7L3 ZNF358 CHERP ERCC2 SRRT WASF3 RFNG TACC3 TMEM109 B4GALT2 RNPS1 ABCC1 EXOC7 MEX3A WDR6 PLD2 SDC3
DPP7 RING1 SLC4A2 UBAP2L FBLL1 TUBB6 BCL9L CTB-50L17.10 VPS37C APLP1 DBN1 TAF1C GTF2H4 ASB1 EDC4 LTBP3 RTL5 PUF60 DMWD NAT14 USP5 APEX1 AMDHD2 ACD ATXN7L2
SZRD1 CD99L2 PIGQ MED24 VKORC1 GNAI2 CUL7 CDC34 MSTO2P PRAF2 BRSK1 RPL10 MSANTD3-TMEFF1 MARVELD1 TMEM201 ZNF865 PBX2 MARCKSL1 SLC35B2 PSMD3 APBB1 MAPK12 TSPAN18 CD2BP2 NOTCH1
KLF16 MAGEE1 GDPD5 TESK1 FOXM1 WASF1 NCOR2 CNTNAP1 AC009336.19 ZMIZ2 VARS1 FAM171A2 PABPC4 SH3PXD2B FGFRL1 PCGF2 EVI5L PIP4K2B DLGAP4 SGSM2 DENND5A LARP1 GPAA1 RNF40 RUSC2
